Organism: Homo sapiens
Source: MSigDB 2026.2.Hs, GO biological process

Members (26):
AKIRIN1 C3AR1 C5 C5AR1 CCL2 CCL5 CMKLR1 CSF1 CSF1R CXCL17 DDT IL34 MAPK1 MAPK3 MDK MIF MSTN MTUS1 PTK2 PTK2B RARRES2 SLAMF8 STAP1 THBS1 TNFSF18
TRPV4

Gene set: GOBP_REGULATION_OF_MACROPHAGE_CHEMOTAXIS
regulation of macrophage chemotaxis
Exact source: GO:0010758
